Organism: Homo sapiens
Source: Enrichr library Rummagene signatures
Set type: gene sets mined from supplementary tables of open-access papers
Resource: https://rummagene.com/

Labelled down (786):
AAMDC, ABCA2, ABCB9, ABCD1, ABHD14A, ABO, ACACB, ACAP1, ACBD4, ACHE, ACOT11, ACSBG2, ADAM30, ADAP1, ADCY1, ADCY8, ADGRL3, ADM2, AFF1, AFP, AGFG2, AGPAT3, AGRN, AGXT, AKAP3,
ALDH1A2, ALDH3B1, ALDOB, ALLC, ALOX15B, ALPG, ALPI, ALPP, ALS2CL, AMACR, AMN, AMT, ANXA9, AOC1, AP1S1, APLP1, APOA1, APOC3, APOD, APOH, APOL1, APOL2, APOLD1, ARC, ARF3,
ARFRP1, ARG2, ARHGAP33, ARID1A, ARID3B, ARL4D, ARR3, ASB9, ATAT1, ATF6B, ATF7, ATG13, ATOX1, ATP1B2, ATP2A3, ATP2C2, ATP5MC1, ATP5PO, ATXN2L, ATXN7L1, AVP, AVPI1, B4GALT7, B4GAT1, BAIAP2,
BAIAP3, BAZ1B, BCAM, BCAN, BCKDHA, BCL2, BDKRB1, BDKRB2, BEST1, BEST2, BHLHE40, BMP3, BMP7, BMP8A, BMP8B, BRME1, BTD, BTNL2, C1GALT1, CA9, CABP1, CACNA1G, CACNA1I, CACNB4, CADM3,
CALML3, CALR, CAMK1G, CASP9, CATSPERZ, CBX8, CCDC186, CCKAR, CCSER2, CD22, CD320, CDA, CDC25C, CDC42BPA, CDH15, CDH18, CDHR5, CDK16, CDK18, CDKL2, CDX2, CEACAM1, CEACAM5, CEACAM6, CEACAM7,
CEL, CELF3, CENPS, CENPS-CORT, CES2, CES3, CFAP410, CGA, CGB1, CGB2, CGB3, CGB5, CGB7, CGB8, CHRM5, CHRNA3, CHST8, CIDEB, CLCA1, CLDN6, CLDN8, CLPTM1, CMC2, CNNM2, COBLL1,
COL11A2, COPS6, COPZ2, COX7A1, CPNE6, CREB3L1, CREM, CRHR2, CRMP1, CROCC, CRYBB3, CSPP1, CTDSP1, CTF1, CTNS, CYP11B1, CYP11B2, CYP27B1, CYP2A13, CYP2A6, CYP2A7, CYP3A43, CYP3A5, CYP46A1, CYP4A11,
CYP4A22, DARS2, DCXR, DDIT3, DDX25, DDX6, DECR2, DEFB1, DENND1C, DIAPH1, DKKL1, DLEC1, DLGAP2, DLST, DLX2, DMTN, DMWD, DNAH3, DNAJB12, DNM2, DNMT3L, DNPH1, DOK4, DSCAM, DUS1L,
DUSP26, DUSP9, DXO, EBP, EDA, EDDM3A, EDDM3B, EFCC1, EFNA2, EGF, EGFL8, EGFR, EIF5, ELK1, ELL2, EMD, ENO3, ENTPD5, EPB41L4A, EPN1, EPN3, EPO, EPS15L1, ERAL1, ERF,
ESM1, ESPL1, ETNPPL, ETV4, EVX1, F11, F2, FAM110D, FAM149A, FAM184A, FAM234B, FAM3A, FAM47E, FAM47E-STBD1, FBLN1, FBXO9, FCN1, FCN2, FEV, FGF9, FGFR3, FKBP5, FKBP8, FMO5, FOLR2,
FOLR3, FOXA2, FOXD4, FOXD4L1, FOXD4L3, FOXD4L4, FOXD4L5, FOXD4L6, FOXH1, FOXO4, FPGT-TNNI3K, FURIN, FUZ, FXR1, FXR2, FZD5, G6PC1, GABRB1, GAD1, GADD45B, GADD45G, GAP43, GAS2L1, GCAT, GGA2,
GGT1, GGT2P, GGT3P, GGTLC1, GGTLC2, GGTLC3, GHR, GIPC1, GJB4, GJD2, GLI1, GLI3, GLP1R, GML, GNA12, GNA13, GNAO1, GNAQ, GNB5, GNG4, GNG7, GP2, GPC5, GPER1, GPR12,
GPR135, GPR162, GPR3, GPR52, GPT, GRAMD1B, GREB1L, GRIK5, GRIN2A, GRIP2, GRM1, GRPEL1, GSTM1, GSTM2, GSTM5, GTF3C1, GUCA2A, GUF1, GYPA, GYPB, GYPE, H2AX, H2BC5, H6PD, HAAO,
HAPLN2, HAUS5, HDAC6, HDAC7, HDDC2, HEY1, HGH1, HIF3A, HIGD1B, HMOX2, HMX1, HOOK2, HOXB13, HOXC8, HPSE2, HRG, HROB, HSD11B2, HSD17B1, HSD17B14, HSF1, HSF4, HSPB6, HTR1B, HTR5A,
HYAL1, IDUA, IFNA1, IFNA10, IFNA13, IFNA14, IFNA16, IFNA17, IFNA2, IFNA21, IFNA4, IFNA5, IFNA6, IFNA7, IFNA8, IGFALS, IL11, INHA, INO80B, INPP5J, INS, IPO13, IQCC, IQSEC2, ISCA1,
ITIH2, ITPKC, IVD, IVL, KATNB1, KCNA2, KCNB2, KCNG1, KCNK10, KCNMB2, KCNN2, KCNN3, KCNQ2, KCNS1, KCTD13, KDM6B, KHDRBS2, KHSRP, KIR2DL1, KIR2DL2, KIR2DL3, KIR2DL4, KIR2DL5A, KIR2DL5B, KIR2DP1,
KIR2DS1, KIR2DS2, KIR2DS3, KIR2DS4, KIR2DS5, KIR3DL1, KIR3DL2, KIR3DL3, KIR3DP1, KIR3DS1, KLF6, KLF9, KLHL21, KLK1, KLK11, KLKB1, KNG1, KPNA1, KYAT1, L3MBTL1, LBP, LDB1, LETM1, LGSN, LHB,
LHPP, LIM2, LIN7A, LIPE, LMF1, LMO1, LONRF3, LPL, LRP6, LRPAP1, LSM3, LTB4R2, LTK, MACROD1, MAGI2, MAP2K7, MAP3K19, MAPK8, MAPK8IP2, MAPK8IP3, MAPKAPK3, MAPRE3, MAPT, MARK4, MAST2,
MAST4, MAT1A, MBD3, MBOAT7, MC2R, MCUR1, MED25, MEF2D, METTL1, MEX3D, MGAT3, MINK1, MISP, MLXIPL, MMUT, MOSPD3, MPC1, MRM1, MRPL46, MRPL57, MRPS18A, MST1, MST1L, MTAP, MTHFR,
MTX1, MUSK, MXI1, MYBPC3, MYH8, MYL10, MYL11, MYL6, MYO7A, MYO9B, MYOG, MYOZ1, NAB2, NCAPH2, NCOR2, NDOR1, NDUFA3, NDUFB8, NECAB2, NECTIN1, NELL1, NENF, NGF, NHLH1, NHLH2,
NIPSNAP1, NNAT, NOAZFP, NOP2, NOS1, NOX1, NPEPL1, NPFFR1, NPRL2, NR0B2, NR1I3, NR4A1, NR4A3, NREP, NRG1, NRL, NSG2, NT5M, NTRK3, NUP88, OCEL1, ODF1, OGA, OGFOD2, OGFR,
ONECUT2, OPCML, OPRM1, OR1D2, OR1D4, OR1D5, OSBPL10, P2RX6, PADI3, PAK4, PALM, PBX2, PCDH1, PCDH9, PCDHA10, PCGF1, PCGF2, PCIF1, PCNX2, PDE11A, PDE1B, PDE1C, PDE4A, PDE4D, PDIA2,
PDX1, PEAK1, PGLYRP4, PGPEP1, PHYHIP, PIAS2, PITPNC1, PKLR, PKNOX2, PKP1, PLAGL2, PLCH2, PLEKHA6, PMF1, PMF1-BGLAP, PML, PNLIPRP1, PNMA3, PNPLA2, POLDIP3, POLR2C, PON1, PON3, POU3F1, PPFIA3,
PPP1R14D, PPP2R1B, PPP3CC, PPP5C, PRB1, PRB2, PRB3, PRB4, PRH1, PRH2, PRKCSH, PRL, PRLR, PROC, PROZ, PRRC2A, PRRG2, PRRX2, PRSS1, PRSS2, PRSS3, PRSS3P2, PSD4, PSG1, PSG3,
PSG4, PSG6, PSG7, PSG8, PSG9, PTCRA, PTMS, PTPN1, PTPRD, PVALB, PXMP2, PXMP4, PYY, PYY3, RAB11FIP3, RAB3A, RAB3IL1, RAB5C, RABEP2, RALYL, RANBP1, RAP2A, RARG, RASGRP2, RBKS,
RENBP, RETREG2, RGS6, RGS7, RHEB, RIMS1, RITA1, RLBP1, RND1, RNF208, ROM1, RPA3, RPL18, RPRD2, RPS28, RPS6KA6, RXRA, SAMD4B, SARDH, SC5D, SCAMP2, SCAPER, SDC1, SEMA6C, SERPINA6,
SERPINF2, SEZ6L, SF3A2, SFTPB, SFTPC, SFXN1, SGK2, SH3BP1, SHARPIN, SHPK, SIK3, SIRPB1, SIRPG, SIRT2, SIRT4, SLC12A5, SLC12A6, SLC16A7, SLC1A6, SLC26A1, SLC28A1, SLC39A4, SLC43A1, SLC46A3, SLC4A1,
SLC6A2, SMAD3, SMCP, SMOX, SNAPC2, SNTA1, SNTB2, SNX27, SOCS7, SOD3, SORD, SOX13, SOX15, SPACDR, SPATA2L, SPHK2, SPIDR, SPN, SPOUT1, SPTBN4, SRC, SSBP3, SST, SSTR2, SSTR4,
SSX1, SSX2, SSX2B, SSX3, SSX4, SSX4B, SSX5, SSX6P, SSX7, SSX8P, SSX9P, ST3GAL4, STAB2, STARD8, STIMATE, STK11, STRA6, STUM, SULT2B1, SYNJ2, SYT12, SYT17, SYT2, TACR2, TAF15,
TAF6L, TAOK2, TAPT1, TBXA2R, TCF15, TCF3, TEK, TET3, TEX11, TFAP4, TG, TGM4, THEM6, THRA, TIMM10, TIMM8A, TM6SF2, TMEM209, TMEM223, TMEM63A, TMLHE, TNFSF12, TNFSF12-TNFSF13, TNK1, TNNI3K,
TNPO2, TOB2, TOMM40, TP53I11, TPPP, TPPP3, TRAF4, TRIM62, TSKU, TXN2, TYRP1, TZMP1, U2AF2, UNC93A, UQCRQ, USP2, VAMP2, VAV2, VRTN, WDTC1, WNT10B, WNT11, YBX1, ZBTB7A, ZBTB7B,
ZC3H7B, ZCCHC14, ZCWPW1, ZFYVE9, ZKSCAN3, ZKSCAN4, ZNF287, ZNF444, ZNF574, ZNF646, ZNF771

Set: PMC9899888-DataSheet 1.csv--DN-Down
Study: PMC9899888
